combined pituitary hormone deficiency
Homo sapiens, Rat Genome Database disease ontology annotations

A hypopituitarism characterized by deficiency in growth hormone and at least one other pituitary hormone.

Identifier: DOID:9410
Synonyms: panhypopituitarism; Simmond's disease; Simmonds' disease
Parent terms: is a hypopituitarism
Child terms with annotated genes: combined or isolated pituitary growth hormone deficiency 7 (1); combined pituitary hormone deficiency 4 (1); combined or isolated pituitary hormone deficiency 8 (1); combined or isolated pituitary hormone deficiency 1 (4); combined pituitary hormone deficiency 2 (1); combined pituitary hormone deficiency 3 (2); combined pituitary hormone deficiency 6 (1); X-linked panhypopituitarism (1); Combined Pituitary Hormone Deficiency 5 (1)
Evidence codes: EXP inferred from experiment; IAGP association of genotype and phenotype

Genes annotated directly (10):
- GLI2 (GLI family zinc finger 2): IAGP from ClinVar PMID:25741868
- HESX1 (HESX homeobox 1): IAGP from ClinVar PMID:19093031
- LHX3 (LIM homeobox 3): IAGP from ClinVar; IAGP from ClinVar PMID:16199547; IAGP from ClinVar PMID:25741868; 1 more
- MAGEL2 (MAGE family member L2): IAGP from ClinVar PMID:25473036
- MSH6 (mutS homolog 6): IAGP from ClinVar PMID:15483016
- OTX2 (orthodenticle homeobox 2): EXP from CTD
- POU1F1 (POU class 1 homeobox 1): IAGP from ClinVar PMID:15928241; IAGP from ClinVar PMID:25741868
- PROP1 (PROP paired-like homeobox 1): IAGP from ClinVar
- PTPN11 (protein tyrosine phosphatase non-receptor type 11): IAGP from ClinVar PMID:11992261
- UBE2A (ubiquitin conjugating enzyme E2 A): IAGP from ClinVar

Further genes annotated to more specific terms (5):
- SOX3 (SRY-box transcription factor 3)
- ROBO1 (roundabout guidance receptor 1)
- LHX4 (LIM homeobox 4)
- RNPC3 (RNA binding region (RNP1, RRM) containing 3)
- FOXA2 (forkhead box A2)
